Compound: WAY-350388
Species: Homo sapiens
Database: Probes & Drugs

Targets (9):
- MEN1 (menin 1): biochemical pActivity 4.85
- AMPC: biochemical pActivity 5.6
- LMNA (lamin A/C): biochemical pActivity 4.85
- MAPT (microtubule associated protein tau): biochemical pActivity 4.6
- KDM4E (lysine demethylase 4E): biochemical pActivity 4.55
- KMT2A (lysine methyltransferase 2A): biochemical pActivity 4.85
- HPGD (15-hydroxyprostaglandin dehydrogenase): biochemical pActivity 4.5
- ALDH1A1 (aldehyde dehydrogenase 1 family member A1): biochemical pActivity 4.55
- GLA (galactosidase alpha): biochemical pActivity 4.35
